Organism: Rattus norvegicus
Source: Gene Ontology annotations
Aspect: cellular component
Evidence codes: IBA biological aspect of ancestor; IEA electronic annotation; ISO sequence orthology

Genes annotated directly (3):
- Gatb: part of, IBA; IEA; ISO
- Gatc: part of, IBA; IEA; ISO
- Qrsl1: part of, IEA; IBA; ISO

GO term: glutamyl-tRNA(Gln) amidotransferase complex
A protein complex that possesses glutamyl-tRNA(Gln) amidotransferase activity, and therefore creates Gln-tRNA by amidating Glu-tRNA; usually composed of 3 subunits: A, B, and C. Note that the C subunit may not be required in all organisms.
Identifier: GO:0030956
Parent terms: is a intracellular protein-containing complex; is a catalytic complex
